# deNEDDylase activity

Organism: Danio rerio
Source: Gene Ontology annotations
Aspect: molecular function
Evidence codes: IBA biological aspect of ancestor; IEA electronic annotation

An isopeptidase activity that cleaves NEDD8 from a target protein to which it is conjugated.

Genes annotated directly (2):
- cops5 (COP9 signalosome subunit 5): enables, IBA
- senp8 (SUMO peptidase family member, NEDD8 specific): enables, IEA

Identifier: GO:0019784
Synonyms: NEDD8-specific protease activity
Parent terms: is a ubiquitin-like protein peptidase activity
